# Gtf2b (general transcription factor IIB)

Organism: Mus musculus
Source: DoRothEA, low-confidence levels D and E
Confidence scale: A (highest, curated) to E (lowest, predicted from motifs or co-expression)

Confidence D, positive mode of regulation (470):
Vav3, Ube2e1, Dnah7b, Zbtb20, Nabp1, Ctnna1, Cpne8, Cps1, Zfat, Rtn4, Efna5, Vps13b, Slc38a1, Bnc2, Lpp, Robo1, Pdhx, Fchsd2, Itgav, Oxct1, Ssbp2, Nrg3, Ubr3, Ahcyl2, St6gal1,
Taok3, St7, P3h2, Cul3, Eif4g3, Ankrd44, Cdkal1, Entpd1, Etl4, Fndc3b, Sorcs1, Nkain2, Prkg1, Tmc1, Anxa4, Cep128, Dennd3, Csmd1, Mapkap1, Pbx3, Tbc1d1, Prpf31, Ube2h, Nipbl, Peak1,
Ank2, Tec, Adamtsl1, Ranbp17, Sbf2, Scai, Bicral, Sox5, Etv6, Rims1, Prkd1, Rbpj, Sema3a, Hecw2, Mast2, Skap2, Zmynd11, Phtf2, Dusp22, Adamts6, Camk4, Dse, Ptpn4, Mark3, Large1,
Oxr1, Phkb, Asb3, Ncoa6, Stk38l, Nrxn1, Pcbp1, Rad51b, Ctsc, Igf2bp3, Stard13, Ubr5, Otogl, Ipcef1, Cdc42se2, Immp2l, Dpp10, Vmp1, Pde4b, Itpr2, Gbe1, Bcat1, Sipa1l1, Mgll, Smyd3,
Susd1, Wnk1, Npas3, Mideas, Vgll4, Snx25, Erbb4, Myo9a, Dmxl2, Ctnnd2, Macf1, Trappc9, Kdm2b, Trak1, Inpp5d, Cacna1a, Zfp407, Hibch, Sorl1, Tbl1xr1, Rttn, Slc44a1, Hivep1, Strbp, Sptbn1,
Clasp2, Tiam2, Cyth1, Hdac9, Dlg1, Arb2a, Kat6b, Kif21a, Map3k5, Trio, Lsamp, Hectd1, Mctp2, Arhgap15, Cyrib, Zfp143, Foxk1, Nav3, Nfatc2, Vps13a, Bank1, Uvrag, Syne1, Lima1, Creb5,
Herc1, Grik2, Pds5b, Ankrd28, Tmem131, Dennd1a, Ptprm, Sh3kbp1, Plcb1, Efhc1, Lims1, Cdk6, Nek1, Patj, Pla2g4a, Ccdc91, Bdkrb1, Mbd5, Lhfpl2, Ano10, Spag9, Reln, Stat3, Tbc1d4, Clip1,
Dock4, Nek6, Ercc1, Lmna, Dym, Tmem232, Robo2, Mbnl1, Arid1a, Cald1, Zmiz1, Pdlim5, Srbd1, Ap3b1, Ankrd17, Numb, Fstl5, Frmd4b, Sgms1, Elovl6, Col25a1, Sil1, Rreb1, Tbxas1, Agfg1,
Sec31a, Ola1, Ric1, Ccdc171, Nek7, Smad3, Arhgap10, Ptpn12, Akap13, Ghr, Zfp280d, Cfap54, Prkch, Cnbd1, Ptprd, Bckdhb, Atrnl1, Aldh1a2, Alcam, Osbpl3, Asap1, Ppp3ca, Pam, Celf1, Inpp5a,
Uggt2, Hivep2, Tfec, Gas7, Tbc1d5, Map4k3, Grid2, Pde7a, Cacnb4, Rfx3, Musk, Pip4k2a, Mycbp2, Gprasp3, Ust, Pcnx1, Zbtb38, Ehmt1, Dlg2, Crtc3, Atp8a1, Dlgap1, Faf1, Zfp365, Mthfd1l,
Gphn, Prkcb, Trps1, Map2, Runx1, Tmem117, Nrg1, Fnbp1, Cntn5, Rbms3, Rnf38, Rbm47, Piezo2, Rapgef5, Sox6, Spidr, Dock7, Tlk1, Wdpcp, Magi2, Kdm2a, Ncald, Pld1, Glis3, Chd9,
Sppl3, Ahi1, Phlpp1, Thsd7b, Dnmbp, Mef2c, Osbpl9, Dmd, Bcas3, Cpne4, Fam13a, Mapk10, Nlrc5, Fut8, Dgkh, Dis3l2, Nme7, Utrn, Dnah7a, Bbx, Wdr7, Vps13c, Arap2, Dtna, Nbas,
Rapgef2, Abcc4, Foxp2, Bcor, Baz2b, Arhgap42, Cblb, Stk3, Syt1, Ctnna3, Focad, Spire1, Grip1, Jmjd1c, Spag16, Dnah11, Exoc6, Ebf1, Akap6, Stim1, Tprg1, Auts2, Camkmt, Lyst, Txnrd1,
Ralgapa2, Adgrl2, Ptk2, Dusp10, Plcg2, Plcl1, Melk, Csmd3, Pde4d, Mettl8, Cdh18, Rere, Rims2, Adgrv1, St8sia4, Ccdc141, Zfp217, Ank3, Macrod2, Usp34, Col19a1, Cux1, Inpp4b, Ipo11, Gramd1b,
Ulk4, Atm, Atosa, Cntn4, Rgs6, Scaper, Usp6nl, Hmgb1, Gmds, Clasp1, Dock10, Mrtfa, Dnah7c, Egln3, Pard3b, Mthfd2l, Pacs1, Syne2, Kdm4c, Kcnmb2, Dst, Tdrd3, Hivep3, Thada, Pik3ap1,
Tbca, Apbb1ip, Zpld1, Lrba, Dennd1b, Zeb1, Sod2, Prkce, Stk10, Erc1, Diaph3, Gpd2, Ttc7, Birc6, Arid5b, Tmem131l, Cdc42bpa, Nedd4l, Commd1b, Gse1, Galnt13, Hbs1l, Nf1, Insr, Zmat3,
Tnfaip8, Phactr2, Ptp4a2, Ralgapa1, Cbfa2t2, Slc12a8, Marchf1, Stag1, Pcca, Antxr2, Septin9, Trim2, Cep85l, Mctp1, Hmcn1, Ccser1, Cep112, Cdk14, Rabgap1l, Rapgef6, Agtpbp1, Phf21a, Ppfia2, Exoc4, Gramd2b,
Arhgap26, Bbs9, Tcf12, Qtman, Cast, Fryl, Ddx10, Anks1b, Zcchc7, Fer, Nfat5, Ncoa1, Fhit, Lrp1b, Vcl, Tcf4, Gnb1, Arid1b, Caprin1, Spats2l, Epha6, Eef2k, Elp4, Galntl6, Rapgef1,
Aff1, Ccdc88c, Cacna2d1, Cntn1, Tnrc6b, Plekha2, Vps13d, Fggy, Arhgap24, Vrk2, Gpc5, Arhgef3, Pde1a, Elmo1, Zfp385b, Nup205, Dip2b, Commd1, Grm7, Sertad2
